Organism: Mus musculus
Source: Enrichr library MGI Mammalian Phenotype 2017
Set type: genes associated with a phenotype

Genes (20):
Itga7, Barx2, Vapb, Zfp106, Des, Lmod3, Vegfa, Ttn, Dmd, Als2, Lamc1, Chat, Wasf1, Ighmbp2, Ar, Tcap, Ttpa, Tnnt1, Ldb3, Slc18a3

Gene set: MP:0009413 skeletal muscle fiber atrophy
